GO0019941 modification dependent protein catabolic process
Homo sapiens, miEAA, miRWalk GO mature

microRNAs (5):
hsa-miR-1-3p, hsa-miR-146a-5p, hsa-miR-26b-5p, hsa-miR-24-3p, hsa-miR-10a-5p
